# protein destabilization

Organism: Drosophila melanogaster
Source: Gene Ontology annotations
Aspect: biological process
Evidence codes: IDA direct assay; IMP mutant phenotype

Any process that decreases the stability of a protein, making it more vulnerable to degradative processes or aggregation.

Genes annotated directly (5):
- hpo (hippo): involved in, IDA (has input brm) PMID:24137538
- krz (kurtz): involved in, IMP PMID:21437272
- rdx (roadkill): involved in, IMP PMID:19955409
- Rnf146 (Ring finger protein 146): involved in, IMP PMID:21478859
- Ulp1 (Ulp1): involved in, IMP PMID:28195188

Identifier: GO:0031648
Synonyms: negative regulation of protein stability; protein destabilisation
Parent terms: is a regulation of protein stability
